Organism: Xenopus tropicalis
Source: Alliance of Genome Resources disease annotations
Evidence codes: IEA electronic annotation

Associated genes (1):
- nr5a1 (nuclear receptor subfamily 5 group A member 1): implicated via orthology, IEA based on NR5A1 (Hsa)

Disease: 46,XY sex reversal 3
A 46 XY sex reversal characterized by an XY karyotype, phenotypically female genitalia and failure to develop secondary sexual characteristics at puberty including menstruation that has material basis in heterozygous mutation in the NR5A1 gene on chromosome 9q33.3.
Identifier: DOID:0111772
Synonyms: 46,XY Gonadal Dysgenesis, Complete or Partial, With or Without Adrenal Failure; 46,XY Sex Reversal, Partial or Complete, NR5A1-Related; DISORDER OF SEX DEVELOPMENT, 46,XY, NR5A1-RELATED; SRXY3; XY sex reversal, with or without adrenal failure
Parent terms: is a autosomal dominant disease; is a 46,XY complete gonadal dysgenesis
